translation activator activity
Rattus norvegicus, Gene Ontology annotations

Any of a group of soluble proteins functioning in the activation of ribosome-mediated translation of mRNA into a polypeptide.

Identifier: GO:0008494
Parent terms: is a translation regulator activity
Aspect: molecular function
Evidence codes: IBA biological aspect of ancestor; IEA electronic annotation; ISO sequence orthology; ISS sequence or structural similarity

Genes annotated directly (9):
- Abcf1 (ATP binding cassette subfamily F member 1): enables, ISS; ISO
- Boll (boule RNA binding protein): enables, IBA; IEA; ISO
- Ctif (cap binding complex dependent translation initiation factor): enables, IBA
- Dazl (deleted in azoospermia-like): enables, IBA; IEA; ISO
- Dhx29 (DExH-box helicase 29): enables, IEA; ISO
- Larp1 (La ribonucleoprotein 1, translational regulator): enables, IEA; ISO
- Mif4gd (MIF4G domain containing): enables, IBA
- Paip1 (poly(A) binding protein interacting protein 1): enables, IBA; IEA; ISO
- Rps27l (ribosomal protein S27-like): enables, ISO
